RO60 (Homo sapiens): relations recorded in curated interaction databases

RO60 interacts with ACTB (BioGRID) [PMID 35831314]; ACTN4 (BioGRID) [PMID 35831314]; ADRM1 (BioGRID) [PMID 35831314]; AHCYL1 (BioGRID) [PMID 35831314]; AMPD2 (BioGRID) [PMID 35831314]; ARHGAP24 (BioGRID) [PMID 36168627]; ATL3 (BioGRID) [PMID 26344197]; BIRC3 (BioGRID) [PMID 30948266]; BRCA1 (BioGRID) [PMID 34591612]; BZW1 (BioGRID) [PMID 35831314]; CARS1 (BioGRID) [PMID 22863883]; CDC42 (BioGRID) [PMID 31478661]; CFTR (IntAct) [PMID 36012204]; CIAO1 (IntAct) [PMID 17353931]; CIT (BioGRID) [PMID 31586073]; CLEC16A (BioGRID) [PMID 36538041]; COPS2 (BioGRID) [PMID 35831314]; COPS3 (BioGRID) [PMID 35831314]; COPS5 (BioGRID) [PMID 35831314]; CREBBP (BioGRID) [PMID 35831314]; CUL3 (IntAct/BioGRID) [PMID 21145461]; DDB1 (BioGRID) [PMID 35831314]; DDX6 (BioGRID) [PMID 30273347]; DHX9 (BioGRID) [PMID 35831314]; DNAJA1 (BioGRID) [PMID 35831314].
RO60 interacts with DNAJA2 (BioGRID) [PMID 35831314]; DUSP12 (BioGRID) [PMID 27432908]; EGLN3 (BioGRID) [PMID 26972000]; ELAVL2 (IntAct/BioGRID) [PMID 28514442, 33961781]; EML4 (BioGRID) [PMID 35831314]; EPRS1 (BioGRID) [PMID 35831314]; FAF1 (BioGRID) [PMID 22863883]; FLII (BioGRID) [PMID 35831314]; FNBP1 (BioGRID) [PMID 35831314]; FSCN1 (BioGRID) [PMID 31298480]; FZR1 (BioGRID) [PMID 33306668]; GABARAP (IntAct) [PMID 20562859]; GABARAPL1 (IntAct) [PMID 20562859]; GABARAPL2 (IntAct) [PMID 20562859]; GAPDH (BioGRID) [PMID 35831314]; GAPVD1 (BioGRID) [PMID 35831314]; GARS1 (BioGRID) [PMID 22863883]; GART (BioGRID) [PMID 22863883]; GFPT1 (BioGRID) [PMID 22863883]; GOLGA3 (BioGRID) [PMID 35831314]; GOLGA4 (BioGRID) [PMID 35831314]; GPHN (BioGRID) [PMID 8666824]; GPS1 (BioGRID) [PMID 35831314]; H3-3A (BioGRID) [PMID 35831314]; H3-3B (BioGRID) [PMID 35831314].
RO60 interacts with H4C1 (BioGRID) [PMID 22863883]; H4C11 (BioGRID) [PMID 22863883]; H4C12 (BioGRID) [PMID 22863883]; H4C13 (BioGRID) [PMID 22863883]; H4C14 (BioGRID) [PMID 22863883]; H4C15 (BioGRID) [PMID 22863883]; H4C16 (BioGRID) [PMID 22863883]; H4C2 (BioGRID) [PMID 22863883]; H4C3 (BioGRID) [PMID 22863883]; H4C4 (BioGRID) [PMID 22863883]; H4C5 (BioGRID) [PMID 22863883]; H4C6 (BioGRID) [PMID 22863883]; H4C8 (BioGRID) [PMID 22863883]; H4C9 (BioGRID) [PMID 22863883]; HADHB (BioGRID) [PMID 35831314]; HDAC1 (BioGRID) [PMID 35831314]; HDLBP (IntAct/BioGRID) [PMID 30021884]; HIRIP3 (BioGRID) [PMID 22863883]; HNF1A (BIND) [PMID 14988562]; HNF4A (BIND) [PMID 14988562]; HNRNPA1 (BioGRID) [PMID 35831314]; HNRNPA2B1 (BioGRID) [PMID 35831314]; HNRNPAB (BioGRID) [PMID 35831314]; HNRNPD (BioGRID) [PMID 35831314]; HNRNPF (BioGRID) [PMID 35831314].
RO60 interacts with HNRNPL (BioGRID) [PMID 35831314]; HNRNPR (BioGRID) [PMID 35831314]; HNRNPU (BioGRID) [PMID 35831314]; HSF1 (BioGRID) [PMID 35831314]; HSPA1A (BioGRID) [PMID 35831314]; HSPA1B (BioGRID) [PMID 35831314]; HSPA4 (BioGRID) [PMID 22863883]; HSPA5 (BioGRID) [PMID 35831314]; HSPA6 (BioGRID) [PMID 35831314]; HSPA7 (BioGRID) [PMID 35831314]; HSPA8 (BioGRID) [PMID 35831314]; HSPA9 (BioGRID) [PMID 35831314]; IFTAP (IntAct) [PMID 35016035]; IGF2BP1 (BioGRID) [PMID 35271311]; IGF2BP2 (BioGRID) [PMID 29395067]; IKBKB (BioGRID) [PMID 35831314]; ILF2 (BioGRID) [PMID 35831314]; ILF3 (BioGRID) [PMID 35831314]; IPO5 (BioGRID) [PMID 35831314]; IQGAP1 (BioGRID) [PMID 35831314]; JMJD6 (BioGRID) [PMID 22863883]; JUN (IntAct) [PMID 25609649]; KCNMB2 (BioGRID) [PMID 8666824]; KHDRBS1 (BioGRID) [PMID 35831314]; KIF5B (BioGRID) [PMID 35831314].
RO60 interacts with KLC1 (BioGRID) [PMID 35831314]; LARP7 (BioGRID) [PMID 26725010, 29845934]; LMBR1L (BioGRID) [PMID 31073040]; LRPPRC (BioGRID) [PMID 35831314]; LRRFIP1 (BioGRID) [PMID 35831314]; LRRK2 (IntAct) [PMID 24725412, 31046837]; MACROH2A1 (BioGRID) [PMID 35831314]; MALAT1 (BioGRID) [PMID 28973437]; MAP4 (BioGRID) [PMID 35831314]; MAPT (IntAct) [PMID 35063084]; MATR3 (BioGRID) [PMID 29884807]; MEPCE (BioGRID) [PMID 29845934]; METTL18 (BioGRID) [PMID 23349634]; MEX3C (IntAct) [PMID 22863774]; MTA2 (BioGRID) [PMID 35831314]; MYC (BioGRID) [PMID 35013218]; MYCN (BioGRID) [PMID 35013218]; NACA (BioGRID) [PMID 35831314]; NBR1 (BioGRID) [PMID 33226137, 33961781]; NCAPG (BioGRID) [PMID 35831314]; NCBP1 (BioGRID) [PMID 35831314]; NCL (BioGRID/HPRD) [PMID 12096904, 35831314]; NPM1 (BioGRID) [PMID 35271311]; NR2C2 (BioGRID) [PMID 30463901]; NSRP1 (BioGRID) [PMID 35831314].
RO60 interacts with NTRK1 (BioGRID) [PMID 25921289]; OGT (BioGRID) [PMID 32994395]; PABPC1 (BioGRID) [PMID 35831314]; PABPC4 (BioGRID) [PMID 35831314]; PABPN1 (BioGRID) [PMID 35831314]; PAGR1 (BioGRID) [PMID 22939629]; PDIA6 (BioGRID) [PMID 35831314]; PFKP (BioGRID) [PMID 35831314]; PHB1 (BioGRID) [PMID 27025967]; PLD6 (BioGRID) [PMID 35007762]; PLEKHA4 (BioGRID) [PMID 31091453]; PPAT (BioGRID) [PMID 22863883]; PPM1G (BioGRID) [PMID 22863883]; PPP1R12A (BioGRID) [PMID 35831314]; PPP6R3 (BioGRID) [PMID 35831314]; PRKN (BioGRID) [PMID 35256949, 35509820]; PRMT3 (BioGRID) [PMID 22863883]; PRMT5 (BioGRID) [PMID 35831314]; PRPF4 (BioGRID) [PMID 35831314]; PSMA1 (BioGRID) [PMID 35831314]; PSMB7 (BioGRID) [PMID 35831314]; PSMC5 (BioGRID) [PMID 35831314]; PSMD1 (BioGRID) [PMID 35831314]; PSMD3 (BioGRID) [PMID 35831314]; PSMD6 (BioGRID) [PMID 35831314].
RO60 interacts with PUF60 (IntAct/BioGRID) [PMID 17353931, 22863883, 33961781]; RAB11FIP5 (HPRD) [PMID 10545525]; RAD18 (BioGRID) [PMID 31076518]; RAF1 (IntAct) [PMID 37045861]; RANBP3 (BioGRID) [PMID 22863883]; RARA (BioGRID) [PMID 35271311]; RBBP4 (BioGRID) [PMID 35831314]; RBM3 (BioGRID) [PMID 26472337]; RC3H1 (BioGRID) [PMID 30209976]; RNY1 (BioGRID) [PMID 8666824]; RNY3 (BioGRID) [PMID 8666824]; RPL24 (BioGRID) [PMID 22863883]; RPLP0 (BioGRID) [PMID 35831314]; RPS19 (BioGRID) [PMID 35831314]; RPS25 (BioGRID) [PMID 35831314]; RPS3 (BioGRID) [PMID 35831314]; RPS3A (BioGRID) [PMID 35831314]; RPS9 (BioGRID) [PMID 35831314]; RUFY1 (BioGRID) [PMID 36282215]; RUVBL1 (BioGRID) [PMID 35831314]; RUVBL2 (BioGRID) [PMID 35831314]; SEC23A (BioGRID) [PMID 22863883]; SF1 (BioGRID) [PMID 22863883]; SMARCC1 (BioGRID) [PMID 35831314]; SMC2 (BioGRID) [PMID 35831314].
RO60 interacts with SMC4 (BioGRID) [PMID 35831314]; SNAI1 (BioGRID) [PMID 29331416]; SNRNP200 (BioGRID) [PMID 35831314]; SNRNP40 (BioGRID) [PMID 35831314]; SNRNP70 (BioGRID) [PMID 29802200]; SNRPD2 (BioGRID) [PMID 35271311]; SNRPF (BioGRID) [PMID 35271311]; SPAG9 (BioGRID) [PMID 35831314]; SPRTN (BioGRID) [PMID 33567341]; SRF (IntAct) [PMID 35016035]; SRSF3 (BioGRID) [PMID 33961781]; SSB (BioGRID/HPRD) [PMID 10785401, 12096904, 33961781, 35271311]; SUB1 (BioGRID) [PMID 26344197]; SYNCRIP (BioGRID) [PMID 35831314]; TEP1 (BioGRID) [PMID 22939629]; TGM2 (BioGRID) [PMID 35831314]; TIPARP (BioGRID) [PMID 35439318]; TNPO1 (BioGRID) [PMID 35831314]; TRIM21 (BioGRID/HPRD) [PMID 10785401, 11251884]; TRIM67 (BioGRID) [PMID 36215168]; TSR1 (BioGRID) [PMID 35831314]; TUBA1B (BioGRID) [PMID 35831314]; TUBB (BioGRID) [PMID 35831314]; U2AF2 (BioGRID) [PMID 35271311, 35831314]; UBE2A (BioGRID) [PMID 28031328].
RO60 interacts with UGP2 (BioGRID) [PMID 22863883]; UNK (BioGRID) [PMID 25737280]; UQCRQ (BioGRID) [PMID 26344197]; USP15 (BioGRID) [PMID 35831314]; VARS1 (BioGRID) [PMID 35831314]; VAT1 (BioGRID) [PMID 35831314]; VIRMA (BioGRID) [PMID 29507755]; WASHC5 (BioGRID) [PMID 35831314]; WDR5 (BioGRID) [PMID 35831314]; WWOX (BioGRID) [PMID 30619736]; XPO7 (BioGRID) [PMID 22863883]; YBX1 (BioGRID) [PMID 35831314]; YWHAE (BioGRID) [PMID 35831314].
RO60 is in a complex with CHUK (CORUM) [PMID 11971985]; CREBBP (CORUM) [PMID 11971985]; IKBKB (CORUM) [PMID 11971985]; IKBKG (CORUM) [PMID 11971985]; NCOA1 (CORUM) [PMID 11971985]; NCOA2 (CORUM) [PMID 11971985]; NCOA3 (CORUM) [PMID 11971985].